# autosomal recessive distal hereditary motor neuronopathy 10

Organism: Drosophila melanogaster
Source: Alliance of Genome Resources disease annotations
Evidence codes: IEA electronic annotation

An autosomal recessive distal hereditary motor neuronopathy characterized by distal muscle weakness and atrophy predominantly affecting the lower limbs and resulting in gait abnormalities and that has material basis in homozygous or compound heterozygous mutation in the VRK1 gene on chromosome 14q32.

Associated genes (1):
- ball (ballchen): implicated via orthology, IEA based on VRK1 (Hsa)

Identifier: DOID:0081429
Synonyms: distal hereditary motor neuropathy, autosomal recessive 10; HMNR10; VRK1-related motor neuron disease
Parent terms: is a autosomal recessive distal hereditary motor neuronopathy
